Organism: Saccharomyces cerevisiae S288C
Source: Gene Ontology annotations
Aspect: biological process
Evidence codes: IGI genetic interaction

Genes annotated directly (1):
- MID2 (Mid2p): acts upstream of or within, IGI with SAC7 PMID:12949174

GO term: positive regulation of cell integrity MAPK cascade
Any process that activates or increases the frequency, rate or extent of a cell integrity MAPK cascade.
Identifier: GO:1903139
Synonyms: positive regulation of cell wal integrity MAPK pathway; positive regulation of cell wall biogenesis, MAPKKK cascade; positive regulation of MAPK cascade involved in cell wall organization or biogenesis; positive regulation of MAPKKK cascade involved in cell wall biogenesis
Parent terms: is a positive regulation of stress-activated MAPK cascade; is a regulation of cell integrity MAPK cascade
Regulates: positively regulates cell integrity MAPK cascade
